Organism: Homo sapiens
Source: Enrichr library PhenGenI Association 2021
Set type: genes mapped to variants associated with a trait
Resource: https://www.ncbi.nlm.nih.gov/gap/phegeni

Genes (17):
- ADGRV1 (adhesion G protein-coupled receptor V1)
- ANKS1B (ankyrin repeat and sterile alpha motif domain containing 1B)
- ATP1A2 (ATPase Na+/K+ transporting subunit alpha 2)
- FGF12 (fibroblast growth factor 12)
- HIVEP1 (HIVEP zinc finger 1)
- IGSF8 (immunoglobulin superfamily member 8)
- LCE3E (late cornified envelope 3E)
- LINGO2 (leucine rich repeat and Ig domain containing 2)
- LOC101928392 (uncharacterized LOC101928392)
- LRP12 (LDL receptor related protein 12)
- MTND1P6 (MT-ND1 pseudogene 6)
- NRG1-IT3 (NRG1 intronic transcript 3)
- PYDC2 (pyrin domain containing 2)
- RBMS3-AS2 (RBMS3 antisense RNA 2)
- RPL23P9 (ribosomal protein L23 pseudogene 9)
- SPOPL (speckle type BTB/POZ protein like)
- TGFBR2 (transforming growth factor beta receptor 2)

Gene list: Olanzapine
